# PPARD (part 2 of 2)

Organism: Homo sapiens
Source: Harmonizome dataset ChEA Transcription Factor Targets
Set type: transcription factor
Association: target gene-transcription factor associations from low-throughput or high-throughput transcription factor functional studies
Measurement: association by data aggregation

peroxisome proliferator-activated receptor delta. This gene encodes a member of the peroxisome proliferator-activated receptor (PPAR) family. PPARs are nuclear hormone receptors that bind peroxisome proliferators and control the size and number of peroxisomes produced by cells. PPARs mediate a variety of biological processes, and may be involved in the development of several chronic diseases, including diabetes, obesity, atherosclerosis, and cancer. This protein is a potent inhibitor of ligand-induced transcription activity of PPAR alpha and PPAR gamma. It may function as an integrator of transcription repression and nuclear receptor signaling. The expression of this gene is found to be elevated in colorectal cancer cells. The elevated expression can be repressed by adenomatosis polyposis coli (APC), a tumor suppressor protein related to APC/beta-catenin signaling pathway. Knockout studies in mice suggested the role of this protein in myelination of the corpus callosum, lipid metabolism, and epidermal cell proliferation. Alternate splicing results in multiple transcript variants. [provided by RefSeq, Jan 2010] (NCBI Entrez Gene Database, 5467)

Genes, continued:
ADGRL3, EIF3D, UPK2, FCSK, XXYLT1, MIR585, NPTX2, PCBD2, KRT84, NFIB, CHKB, ARL5B, GLI3, ASF1B, FHIT, BET1, RTL5, PHB1, GMPPA, HADHB, THRAP3, MAB21L2, GJA1, SIRPA, BRDT,
ZMIZ2, ITPR1, EEF1AKMT2, POP1, SIK3, HTR7, PLA2G4A, WBP2, EEF2K, SH2D4A, AK3, LIPJ, NR4A3, NPLOC4, UGCG, MAPK10, SELENON, FN3KRP, SIRPB2, LINC00316, ANKRD33B, IFITM4P, MECOM, ITGA4, CDCA7,
CBS, SLC45A1, TMPRSS13, SPATC1L, HHEX, COL18A1, CBX7, TENT5A, SLFN13, ZC4H2, GUSBP4, SNAI1, RARB, TMEM79, LBH, NDUFAF5, MIR1205, WDR97, RPL29, ADARB1, ST3GAL4, GALNT7, TEX44, ZFP90, MALAT1,
SPRYD3, MAPKAPK5, CHAC1, XTBD1, SPAG17, CTU1, ENO1, TSLIG3B, CNKSR3, MYL7, AGK, CSTPP1, PRKAA1, SLC22A16, CDH12, AGR3, SPNS3, FAM53B, CNTN6, ORMDL3, ZNF277, ZNF839, HMGCS2, TM2D1, CCDC83,
METRNL, HMGXB3, CMTM8, SLC23A1, ASB7, CHKA, CIBAR1, MIR663A, BDH1, MB21D2, BRAP, MYL9, SYVN1, ECHS1, MYADML, ZNF521, SGMS1, ADSS2, TMEM121, LIPE, TSC22D1, DMRT2, CCDC43, TCF15, CDH19,
KLHL38, TUBB, WDR86, H4C16, LINC00589, PLAA, ARHGAP23, LOC441204, BEST1, GAS1, NRG3, MIR2053, CALY, RTN1, RAB33A, ZNF516, ABHD16B, USP20, HNRNPA3P1, EXTL1, BRINP3, DDI2, EPHB3, MORC1, MAF1,
CGREF1, KYNU, PLXND1, PTGER3, DNAJB5, ABHD1, ZSCAN9, SIAH1, ADCK2, POLN, PPP1R12B, POLD1, EFR3A, ZNF26, WIPF3, SCN3A, ISCA1, POGZ, NCOA5, GNG2, OR11A1, CP, IGLL1, MEIOB, FLNB,
MTFR1L, SEMA3D, ADGRE5, QRICH1, NWD2, TBC1D31, ST8SIA6, ARL3, PRPF39, MESP2, OSGIN1, UBE2G1, ANGPTL2, IGFBP3, AMOTL2, EFCAB9, MMP2, SLC9A8, DNAH17, HLA-G, FBXW8, DCAF7, UST, VWA5A, TMEM26,
RPL15, RPTOR, KCTD7, SNORA84, APOA1, GOLGA2, FOXN3, ZNF235, SLC41A1, RHOD, LINC00207, MYO10, SDHD, AHR, GRM7, ARFGAP1, RABGAP1L, MGARP, JUND, DNAJC11, SLC27A3, CEP55, FILIP1, HS1BP3-IT1, TMEM222,
RND1, MIR92B, BEND5, ST18, ZNF668, PTP4A3, NUDT13, MRPS25, MEF2A, LRRK2, PHF13, SIRT5, HDGF, OR5AS1, RPS21, HSF2BP, ZDHHC17, MAPK8IP1, CEP20, UBE2V2, USP3, TMEM242, KCNAB1-AS1, ZBTB2, KICS2,
CACNA2D2, TMEM14EP, C8orf48, SDHAF4, ELN, MCOLN2, CPN2, PPP2R2B, MMS22L, CAPN15, POU4F1, CHD2, ZBTB38, PRDX2, SRPX, REPS2, C1orf105, DNAJC25, ECH1, ZCCHC7, LINC03147, ATXN3, LIMCH1, FRRS1L, PXN,
PSMB2, HTR2A, CARHSP1, MARCKS, VAC14, MIR1272, CDK5R1, KRT18, LOC113230, STX17, CLRN3, ALG10, MBD2, DNAJB6, LMX1B, CELSR1, TFAP4, SMARCA2, RRN3P3, LEKR1, SLC10A6, CTAGE1, DMRTA2, PRCP, PRMT5,
CXXC1, SLC25A22, IRGC, ADGRF3, SKI, DAOA, DYNLT1, IFRD1, GJA5, FRYL, CYB561D1, FBXW2, CEBPD, DKK1, EHMT1, DPYD, ARMH3, GNAT3, SLC25A28, SNHG4, EP400P1, TXNDC15, KLF4, ST14, DDIT3,
COL14A1, DNAJC4, YTHDF3, C9orf78, HIKESHI, CTNNB1, EMG1, LPIN1, TUT1, MIR1203, TBC1D2, ZDHHC1, CDH7, ICAM2, FAM227B, B3GNT5, MINDY2, EFHD1, ELP3, SLC38A2, KLF12, MIR26A2, SNORD50B, COPS6, SLPI,
TCERG1L, IL1RAP, SEC14L1, NTM, CCL22, HSPG2, SNHG32, ETV6, PKD1L3, FBXO46, LIMS1, TBC1D22A, PRAG1, MRPL44, S100A6, TAGAP, KIFBP, HMOX1, BPNT2, ZNF283, ICE2, PPP1R8, ZGPAT, NXN, BEST3,
ZNF708, NFIA, SNORA59A, SLC24A2, PTK2B, CYTH3, GMDS, RNF144A, ARRDC4, PEG10, LIN7A, INF2, GATD3, ACAT1, BEGAIN, CYP1A1, HPSE2, VAV3, ARL4D, H2BC4, RNF141, ATP8B1, CDK11A, RHOF, ICOS,
IRX1, DCT, GRHL3, SLC66A2, ASS1, STK32A, KCNK3, PSMA6P3, RCAN1, PIAS4, TMEM170B, GTSF1L, ASGR2, PTPRD, MIRLET7A1, COL18A1-AS1, HDX, BDNF, HS6ST1, SLK, TMSB4XP8, REPIN1, RIPOR2, MRPL12, ALDOB,
KDM6B, SDCBP2, SNUPN, MBL2, MASP1, ATP5F1D, SNORD13, APOL5, MYO18A, TMEM140, CNTN5, PRF1, REG4, BOK, FAM20A, NANOS1, CCDC117, CSNK1G3, STAU1, CRLS1, ZNF32, COL5A1, GALNT4, SKAP2, CDC7,
GNPDA1, LYST, MPC1, FMN1, FHL1, PAX5, ITGA2, STMN3, BDKRB2, NPBWR2, SLC39A11, OASL, ACADM, CCDC162P, PDZD2, IRAG1, PSMB6, PRUNE1, SVIP, ARL8B, FBXW7, NRK, NPNT, CKAP4, MIR490,
RP1L1, KCNH2, RAD51AP2, HOXD10, USP24, GLCE, JAK1, H4C3, LINC02915, ADGRL1, VLDLR, PHLPP2, RRP36, ALKBH1, RFX4, NFX1, CDV3, CRCP, KIF13A, SLC25A52, RPS5P2, ITGA11, NCR3LG1, FIS1, NCALD,
TEDC2, WNT4, SPTBN4, IER3IP1, COG1, GALNT17, FOXF1, DIO1, BNC2, RGS3, DNAAF5, LONRF2, MEGF9, SUSD1, MGC27382, MIR663B, OR5P2, PLCL1, SEMA4A, CFAP91, CTSB, SLC25A26, MTCH2, CXCL12, CFAP70,
SEC23IP, POU5F2, CBFB, TNRC6A, PPM1K, GUSBP1, CALHM2, MFN2, WTAP, ADGRV1, GBF1, KCNA4, GNAI1, HAND2, LRATD1, SOBP, MUSK, MBL1P, VTI1A, AQP9, KCNK18, NEDD4L, SNORA29, TBX3, ISCA1P1,
STX5, LRRN4, SYT10, UBE2D4, AGBL2, STS, BLZF1, ECT2L, ADH7, PRMT6, FAF2, UNC80, MTA1, TRK-TTT17-1, ITPKB, ZNF835, CHD7, RPS2P32, TENT5C, PIK3AP1, KCTD11, GPC5, SAT2, SLC6A3, INTS10,
DDX59, GNAQ, H1-10, NPFFR2, BCHE, GALNT13, DNAJC12, MLYCD, CACUL1, NUP214, PABPC4L, ZNF697, ATG14, NRP2, LINC01555, RBPMS, HOXC6, CDC42EP1, KCND3, RHPN1, CHPF2, MED7, TMEM87B, MRPL14, PMP22,
RPS10P16, ARFGEF2, MET, RMND1, SNORD12, AKR1D1, LATS2, BRIP1, LINC00052, TRIB2, CTSL3P, LSM5, CAGE1, XPO7, PARM1, ROPN1L, INPP5K, LURAP1, SACK1B, SELENOK, MRPL21, CHST12, PARN, SNORA1, CNN1,
LOC143188, PET117, FADS2, TCHP, SPTY2D1, CTDP1, RMI2, TM6SF1, DAP3, GALM, SP6, ADSS1, SRSF7, CDC123, ELOC, BCAT1, LIFR, PPP1R26, FGGY, GCN1, CCDC85A, PPRC1, CBX6, CEPT1, POU5F1P2,
HEBP1, FIBCD1, SMOX, RPS26P11, PAPOLG, PCDHB1, HKDC1, SLC2A1, DNAAF9, MIR129-2, GUSB, PTPRT, RIDA, FAR2, PRR20A, YEATS2, TAFA2, DOT1L, ERICH5, SAMD12, YY1, CELF4, ID2, SCARNA18, SYNPO,
ZNF287, RBM47, SNORA70E, NEK10, CFH, HCN3, ADGRL4, RNF222, PRLHR, CCDC154, AMN, LAPTM4B, CPO, SLC30A10, FRY, OCLM, VSTM4, KCTD6, RBM44, ETS1, UGT1A8, CFDP1, TXNRD1, TEX38, CHCHD2,
PLCB4, RTEL1, KHDRBS1, TTC32, LRMDA, SLC12A9, NT5C2, PROSER2, MTUS1, SNORA33, CDK15, PAPPA, KIF11, MIR1469, NKAP, SRP9, NEGR1, ALKBH6, ZSWIM9, MIR2278, TBC1D32, RRP1B, IHO1, MAB21L4, PMF1,
VGLL3, DRAM1, MRFAP1L1, APOL6, ZDHHC21, POLR3B, SLC22A7, MBNL2, PNMA3, CDK1, EIF5AL1, SAA1, PLAGL1, HPD, NTF3, PVT1, B3GALT2, IFIH1, RMDN1, SNTG2, IFT54, TEDDM1, PSAP, DSEL, ZNF778,
KIT, FARSA, FBXL7, BTBD19, PRDX1, FGF8, RARRES1, SLC39A7, PTPN1, TLR7, TOMM20, TM9SF4, AADAT, ZFP36L2, CIB2, DCX, TNFAIP1, TRMT44, BCL2A1, AGFG2, TBX2, ZNF804A, AP2A1, CDC23, DLX5,
PCBP1, PBX1, RRP15, STPG4, SYNGR1, PHOX2A, SLC39A13, RPS5P7, LAMP5, PAICS, BMS1, ZNF827, KIAA1614, EZH2, BCAR1, MUC21, EPAS1, TMOD1, TRIL, SLC26A9, SAMSN1, BABAM2, SCAMP2, ELOB, BBS10,
LOC100132831, TRIM25, HSD11B1L, MRO, TBC1D23, IRF3, ANO10, CYREN, TPO, SNRPC, ITM2C, FZD1, PI16, RND3, EPPK1, ZC3H14, FANCC, AIG1, ASAP1-IT1, ARK2N, B3GAT1, BACH2, ICE1, NECTIN1, KIAA1958,
EZH2P1, KCNIP4-IT1, SEPSECS, DAB2IP, SPRED1, PRKAG2, ZNF385A, PTEN, CCDC63, MAGEB2, KCNK2, ACO1, IFT81, ARHGEF10L, ITPR3, CYB561D2, BAIAP2, STOML1, CHRAC1, TEX35, CPXM1, MGC15885, ZC3H15, GJA8, PHEX,
GET3, RAB11B, SLC4A5, MAP3K14, MYO18B, TKFC, GPR87, PSMD14, UNC5D, INSIG1, TNFSF4, SLC31A1, MRPL41, BIRC5, EMILIN1, SCARNA17, SOSTDC1, IRF9, NPAS4, CFAP157, TGFBR2, DRAP1, WEE1, RBM17, POLR3F,
HSF2, SOHLH2, FCN1, GTF3C2, CA6, AK9, KRT7, TMBIM1, ANXA6, IMPA2, LYRM1, DTX3L, VCAM1, E2F2, VIM, MAU2, TULP1, ERBB4, TFCP2L1, SLC16A14, ZNF713, MKI67, UBE2T, MEAK7, TRAPPC2L,
HPF1, SPAG16, SLC8A1, MCHR1, FARP1, RAC3, TRBV7-7, GARIN6, OXR1, TSHZ2, ARIH2OS, MIR7-3HG, STARD13, BCL2, IDNK, TSPAN4, MAK16, CYTH4, MBP, PIK3IP1, RPL21P44, CDT1, FRMD4A, NAA20, MED18,
MAT2B, DEGS2, UBE2V1, GRID2, SMIM24, REEP1, NEURL3, ELOVL6, RDH5, MYO1B, ATAD2, SH3BP4, FBXO7, OR13D1, IL10RB, GALNT5, GOT2, INPP5F, ASB1, FCHO2, FBXL19-AS1, PLAC9, KIAA1671, GPR149, TTC12,
PSAT1, ABCC3, UNK, SCARF1, KLC2, COL27A1, WDR3, TRBV7-8, MELK, TCEA3, LOC402644, DDX1, DACH1, SLC15A2, RPS16, COPS8, SVEP1, GABRA2, ANKRD50, SEL1L, GSE1, SLC25A36, WDR1, VPS37D, PLEKHG6,
ACADVL, SNORA28, HAX1, LOC220729, DUSP23, BCL11A, PRPF31, GUCD1, HSP90AA1, ATP9A, ARMC9, RAI1, UEVLD, MTPAP, ITGB2, COL9A2, KCNT2, SRGAP1, SKINT1L, VIPR2, SCRG1, OR7E5P, MORF4, PCED1B, CLDN10,
HOXA9, APOH, GPR137, TINAGL1, SNX9, WDR11, LANCL1, EVL, CYTH2, APTX, TMEM51, MPPE1, FAM50B, TBC1D9, RPL38, UBE2W, TAMALIN, ADRA1A, JUN, BTBD16, GNG7, INKA1, FKTN, RBPJ, SHKBP1,
EPHA4, PERP, ADH5, LINC02903, GXYLT2, ERCC2, SMARCD2, LRRC14B, PKP4, MXI1, PMM2, OSTF1, COL1A1, FGF14, DKK2, PCARE, GLRXP1, RNA5SP145, RAPH1, HERPUD1, ENY2, TFAMP1, PTCHD4, PSD3, LRP11,
DPY19L2, PLEKHG3, GPRIN2, BEND6, AGRN, TTL, IFT43, ALDH3A2, UCHL1, TOP3B, HNRNPH1, RNPEPL1, SLC12A8, TCF21, SORCS1, CDK5RAP2, LASP1, TMEM201, AKAP8L, CADM2, ATP10A, MIR204, MGMT, BHLHE40, TNFRSF12A,
C9orf50, MAP7D1, ALDH18A1, ZMYM5, CRB2, SLC25A4, PID1, ITSN1, FLRT2, SLITRK1, SSBP4, OGFRL1, ANKIB1, MFAP2, WHRN, POT1, PTAFR, NAV2-AS3, CRADD, FBXO28, WAPL, NBEAL2, CYSRT1, STK17A, FAM114A2,
LRRC17, SPRY2, CNPY4, CFAP52, LOC100131496, ENDOU, PSMD2, DCTPP1, ACSL3, DIS3L2, SORBS3, ADAM6, SPATA6L, FAM110B, SCAF8, ZFP64, VAV2, FGD6, SLC43A2, DLGAP4, TNS3, RETN, CDKN2A-AS1, EML1, ECI2,
MIR661, GSDMC, IMPACT, HRH1, SLC17A5, DACT1, SEZ6, FXN, TMEM164, TXNDC2, JCAD, SNTG1, WIPI1, PKN1, ZNF569, ZNF695, APOL1, NFYB, SCARNA5, DNA2, HIP1R, TPRA1, ATPSCKMT, PCK2, MSMO1,
BCL2L14, MIR2113, SLC28A3, OIT3, LARP4B, SCARNA2, UACA, MIR23B, AACS, CAPRIN1, KIF21B, JARID2, C9orf153, TMEM200A, MEIS3, RNF149, PLEKHA1, SLC16A3, FAR1, LMOD3, RCOR1, IRS1, CORO2B, CAPN2, HTR1B,
KLF17, UBE2E3, AKAP5, PTPRU, NYX, C20orf141, LINC02902, CD8B, CAPN1, HINT3, IGFBP7, ZNF250, PART1, MATN1, ZMIZ1, OTOL1, ZBED5, COMMD2, RPL31P2, MIR193B, CIRBP-AS1, LHFPL6, NTN4, PAK6-AS1, STRA6,
PCOLCE, TMEM106A, LTA4H, PAM, SLC37A3, MRPL18, HSD17B6, TRIB3, TGS1, NAA38, ZNF383, ATP8B2, PTDSS2, MIR612, MORN4, MIR569, OTULINL, NCAPG, ATF2, ABHD14A, RAD23B, SSC4D, C1orf220, PDGFRA, SETD3,
GHITM, ETAA1, FOS, DYNC2LI1, TMEM38B, CASP6, CDH4, PPM1D, CEP112, DDB2, MID1, GLCCI1, ZNF511, EFEMP1, STMN2, H3C3, AFF3, HMG20A, RNF111, UQCRC2, TFAP2A, MAN1A1, DUSP22, PRICKLE1, RNU7-80P,
CWC22, CDK17, SYNPR, ZC3H7B, FAM169BP, CXorf51A, SLC29A1, WASF2, C4orf36, DCP1A, TMEM126B, NRCAM, SLC35E1, IGF2BP1, TULP4, NDC1, SHC4, HSD17B12, BCL2L13, DYDC2, DHDH, SEMA3A, ATP5MJ, DCUN1D1, KCNK13,
BMPR1B, SMIM19, RPL31P20, ATOH8, NEO1, FAM124B, TOX, PNPLA6, TDP1, SLC25A33, CTNND2, ZNF217, EEA1, LNPK, LSG1, TRIM68, GALNT18, GPR158, EDEM1, COX4I2, CA8, SNCA, SNORA47, DHX37, CHORDC1,
COXFA4, HADHA, GFUS, SREBF1, EPRS1, FGFR1, POLR3GL, FIP1L1, POM121L12, MTSS1, SLCO3A1, DEDD2, NSMCE4A, SGO2, EXO5, MIR548F3, ANTXR1, ACTR3B, RBM15B, WBP1L, CARS1, C18orf63, SUFU, MED15, NT5C3A,
FNBP1, ATP6V0A1, PREX1, HSDL2, HEATR5A, FECHP1, FOXD2, SNX16, PHLDB2, MANEA, DGCR8, STT3A, CRABP1, RPS27L, TGFA, PKD1L1, OPA1, DIMT1, RN7SK, GRINA, FAM217B, ARHGAP15, KCTD8, SCGB1A1, BUB3,
TBCE, PDE4D, HDIP1, ERP44, NECAP2, IMPG1, CFAP144, PHLDA2, EPB41, DUSP26, SAMHD1, MBLAC1, TCN2, SLC10A2, NF1, AQP7, ZBTB46, DNM1L, NKX6-2, SAMD3, NFIL3, WDR48, CLIP3, MIR365A, TMEM154,
CYP17A1, PFKFB3, POC5, GADL1, AFDN, FSCN2, RPUSD4, SCN9A, NICN1, ASCL4, KAZN, RALYL, LDB2, FMN2, RSAD1, ADORA2A-AS1, NLGN1, IL1RAPL1, METTL21A, MIR99AHG, RRAS2, GLIS3, CNIH3, ZBTB20, C11orf86,
NFKB2, MRPS16, EXOSC2, LOC646862, RNU5E-1, LEPR, DYNC1I2, HSD17B4, RNU1-1, YIPF1, TMCO5A, PLA2G12A, TCFL5, CAPZA2, CCDC59, DSTYK, SPATA19, CALM2, IMPDH1, CALCA, RPL7P45, ITGAV, DPY19L4, TMED2, SLC2A10,
ADGRA2, GLYAT, SLC15A3, ANKRD36, PRDM1, FAM184A, MYH9, SOWAHC, MELTF, GABRA5, BAZ2A, MIER2, RPH3AL, MLIP, ITGB3BP, LHX2, CHEK2, KCNMA1, DROSHA, LRATD2, WBP4, FUNDC2P2, NMRK1, CCR8, MIS18BP1,
DGCR6L, MYADM, TNNT1, TOR4A, SEMA3C, PCMTD1, TUB, SLC26A7, SAMD7, MAP2K6, YOD1, GPD1L, ZDHHC14, TCF7, ACTN4, LOC100128554, TOR1AIP2, POU3F1, TRIM9, C9orf72, TJP2, DYNC2H1, SACK1D, FPGT-TNNI3K, LOC100130264,
PTBP1, TRIP11, MRPL1, TCF4, DNAJC1, NAV3, ADM2, COX4I1, OSTN, SIM1, MIR656, SEC22B, FAM43A, EXOSC9, KPNA5, LRRC31, TUT7, RAP1GDS1, TMEM183A, RNF168, PRXL2B, SLC16A7, KBTBD7, BIRC7, TSKS,
TMEM62, BMAL2, SH2D4B, TMEM125, TP53AIP1, HAS2-AS1, GTF3C5, COL6A1, TRIM55, ZNHIT6, KCNQ2, IL20RB, TMEM229A, UCP2, CCR4, ID4, SPR, RAB11FIP5, DTWD2, BICD1, TRL-AAG7-1, TRIO, MGC16025, CYP24A1, SFT2D3,
CTDSP2, GRXCR1, TESMIN, SEPTIN9, BCOR, NOL6, PREP, ADI1, MACROD1, DIO2, OPCML, ANKRD7, BSG, MIR193A, LAMA4, TBC1D3P1-DHX40P1, MTIF3, MFGE8, DGKH, CFI, STC2, CAT, CNBP, TWIST2, GALNTL6,
GPATCH2, PTGES, HEY2, SLC20A1, FBXO11, KRTDAP, CCDC12, TECRL, CRY2, INSYN2B, TENM2, NUTF2, BMPER, FOSL2, FUT1, RALGPS2, SRCIN1, MIR1204, DENND5B, SLCO5A1, ANGEL2, SCG2, ZNF438, C2CD3, NFATC2,
PVR, PGAM1P13, DRC3, PLOD2, MED12L, MIR1293, ORC5, TDRD9, EPB41L3, CDC42EP3, COTL1, LYZ, SLC23A3, C18ORF21, TOB2, ZCCHC4, TSEN34, TFPT, PGM1, BCL6, HTATIP2, KY, SKIL, ATP2B4, SERBP1,
ETFBKMT, UQCC3, TBK1, CHRM2, MCCC2, MRPL19, FLNB-AS1, IER5L, MIR548A1, DDOST, GPAA1, CCDC198, CLIP2, PWP2, CDK8, DNAJA3, TG, CLK2, NR4A2, MCAM, TLR5, SPRED2, CRIPTO3, TANC2, C18orf54,
DDX25, FLJ36000, SPRY1, KCTD18, NEAT1, APP, KATNIP, SLC2A9, GNB3, WRAP53, LARP7, CATSPERE, METTL25B, MIR1537, TPX2, VWF, MAGEA4, SAXO2, DYM, ZDHHC19, SNORA50A, PRDM11, AKNAD1, ORAI3, GBE1,
PITRM1, PCDH18, MMP16, ULK2, SELENOI, TLE3, TLE4, LPCAT3, SDK1, WSB2, TEAD2, NR4A1, ANXA2, JPX, ABHD17C, AADACL4, USP42, MIR548D2, RBM33, TBPL1, HIF1A, MICB, FBXL19, SCAI, PDE4DIP,
CDK2AP1, ZNF174, ATP6AP1L, ANKRD6, CDC16, P3H2, POU2AF1, TOP6BL, INTS13, SNX19, SLC25A10, RIC8A, GPATCH2L, CRYGN, APOL3, KRTAP15-1, ALDH9A1, IFNAR1, CANT1, CCDC174, LLGL2, SLC8A2, NAA30, ZNF366, UNC45B,
NKD2, DPY19L2P4, CPA5, IFI27L2, MIR641, FRAT1, ARTN, ZDHHC4, LINC00470, ALLC, GADD45A, AGPAT5, RIT2, ZNF367, GPR50, MKRN2, STAU2, TOM1L2, MIMS2, CREBL2, GOT1L1, ORMDL2, NCOR2, CPA4, POLR2M,
RPS13, LDLRAD2, PPP1R3C, TCF3, PTX3, ZNF365, LBP, RNF14, LRRC7, TINAG, SEMA7A, INTU, TWIST1, DDX27, SLITRK6, BCL9L, SEC11A, HSF4, SRP68, NCLN, SLC40A1, UBE2N, ALOXE3, AMIGO2, CCDC62,
BICDL3P, MIR3654, TC2N, TEX55, ZFP30, TNIK, MACROD2, SLC4A3, MIMT1, FAM181B, LIG1, NDP, ZNF354A, FAM117B, BIN2, CYP2A6, ARHGEF16, SNORA17A, NCAPH, ADAM12, HTR3D, ERN1, PGF, MSMB, ARB2A,
EARS2, FOSL1, LIN28B, GGCT, G6PD, ACTL7B, RERE, SMIM14, DEXI, SLC26A8, TARBP2, NRG1, ABCA13, CTNNA3, KANK3, CNTNAP2, PLXNA2, LRRC4C, PIAS1, VILL, FEZ1, TRIM32, ANTKMT, SERTM1, TBL1XR1,
CYP1B1-AS1, DYNC2I2, GUCY2F, LINC02381, TGM2, MICAL2, VKORC1, H2AJ, MIR1976, MED14, ZIC1, PER3P1, DEPDC7, HMOX2, KRT8P18, AEBP1, NKAIN2, KDM4B, ZNF385B, COG2, TTC19, TGIF2, BSCL2, CLDND2, CAAP1,
SNTB1, GTF2I, NPS, FXYD6P3, PTPN2, DNAJC19, KYAT3, VPS37B, SORBS2, PRRC2B, ZYG11A, NIPAL1, WT1, HNRNPL, NREP, CDH8, CHST3, MIR1207, EED, SENP8, PDE1A, C20orf203, ATOH1, SLITRK3, TOMM7,
POPDC1, MRPL33, ESRRA, SLC75A1, FOXL1, PPP5C, MAP3K21, ZNF385D, BICD2, TUT4, B3GALNT1, SLC7A11, ZNF296

Link: http://www.ncbi.nlm.nih.gov/gene/5467
